Gene set: Xeroderma pigmentosum
Species: Homo sapiens
Database: Enrichr library Rare Diseases GeneRIF Gene Lists
Set type: genes associated with a disease
Resource: https://www.ncbi.nlm.nih.gov/gene/about-generif

Genes (120):
CCND1 MYC POLI FANCC RAD51 DDB2 COMT POLR1G MMP1 EGF SFI1 BCL2L1 DTL BICRA POLK H2AC20 NBN ERCC5 SIRT1 UGT1A1 XRCC4 XAB2 H2AX MLH1 MUTYH
OGG1 NQO1 CASP10 RCHY1 POLQ ABCB1 MPO XRCC3 XRCC2 MSH6 XPA TNF MTHFR UVRAG BRCA2 HMGB1 MGMT JUN PTEN APEX1 ERCC2 BRCA1 XRCC1 PGR RAD18
PCNA DDB1 NAT2 IGF2 RRM2 GSTM1 MSH2 CETN2 MBD4 SOD2 XRCC6 CYP3A5 CYP2E1 POLH ATR EGFR CDKN1A GTF2H5 TP53 CYP2D6 MC1R SLX4 SUMO2 RAD23A ERCC6
GTF2H4 TERF2 CCNH REV1 CDH1 USP7 ERCC4 LMNA CDA CUL4A CYP1A1 HERC2 RAD50 MTR TP53BP1 MDM2 CDT1 PPP1R13L GSTT1 RPA1 MUS81 MMS19 FANCD2 SPRTN TGFB1
PTCH1 RRM1 WRN ATM EPHX1 GSTP1 DCLRE1A VDR CHEK1 RAD52 TYMS HSD3B1 ERCC3 ERCC8 XPC RAD23B ERCC1 LIG4 BID PARP1
